Organism: Rattus norvegicus
Source: Rat Genome Database disease ontology annotations
Evidence codes: ISO sequence orthology

Genes annotated directly (1):
- Unc119 (unc-119 lipid binding chaperone): ISO from OMIM; ISO from ClinVar PMID:11006213

Disease: cone-rod dystrophy 24
A cone-rod dystrophy that is characterized by night blindness, defective color vision, and reduced visual acuity and that has material basis in heterozygous mutation in the UNC119 gene on chromosome 17q11.
Identifier: DOID:0081449
Synonyms: CORD24
Parent terms: is a cone-rod dystrophy; is a autosomal dominant disease
